ZNF853 (zinc finger protein 853)
Homo sapiens, ChEA3 tissue library, all tissues

Content: genes co-expressed with the factor in samples of this tissue

Co-expressed genes (300):
CLCA3P, DLGAP4, JPH4, CSPG5, POU2F2, AP000641.1, MTSS2, PCDHGC3, RPS15AP3, CADM4, MAPK8IP1, TTBK1, MEGF8, CLIP2, NDRG2, CERS1, THRA, IL17D, GPRC5B, FAM168A, SHISA4, KAT2A, PDZD4, APPBP2, OBSL1,
KIF1A, SLC22A17, ADGRB2, LMTK3, KCNQ2, ASPNAT, DNAJB2, GDI1, CTC-512J12.7, ARNT2, MAPT, ATP1A2, NACAD, NRXN2, PGAP6, DCLK2, ZNF358, BRSK1, FAM20B, GNAO1, ADORA1, KCTD2, SLC25A23, CLIP3, SEMA6C,
SMARCD3, TIPIN, PLEKHB1, ATP1B2, KCNJ10, CACNG7, DLG4, RGMA, B3GAT1, PSD, NYAP1, GFAP, OLFM2, KIF1B, DNAJB5, TEF, LRIG1, EPN2, CNTFR, SNTA1, B4GALNT4, RALGPS1, LRRC4B, FAM131B, RP11-537I16.2,
BIN1, FAM181B, ZSCAN18, ZBTB47, SPEG, ARHGEF25, NFIX, DIRAS1, NLGN2, ADGRL1, DYNLL2, CTNND2, MAPK4, DDR1, SDC3, RP5-1187M17.10, GPSM1, XKR7, ATP9A, GABBR1, KCNJ4, CADM3, ATN1, DTNA, LYNX1,
STK3, SEPTIN5, APP, SYN1, SYT11, MAP3K10, AQP4, SPTBN4, TPPP, STMN3, IRX2-DT, EEF1A1P41, ZCCHC24, RAB6B, RAB3A, CORO6, MAP1A, LRP3, NDFIP1, HCN2, LRRC20, PPFIA3, CA11, SHC3, SYNPO,
GDF1, NSG2, SEPTIN3, ACAP3, GYS1, ATP1A3, MAPRE3, MVB12B, BRSK2, QKI, PRKAR1B, PALM, CALM3, OLIG1, MAP4, SPTAN1, APBB1, MLC1, GNL1, CREBBP, IDS, FBXL16, CAMK2B, APLP1, SGSM2,
CKM, SOX8, DAB2IP, ADCYAP1R1, CASKIN1, TMEM74B, NCS1, CARNS1, PAQR6, ACTA1, NFE2L1, GALNT17, PRKACA, ARHGEF4, ANKRD23, RP1-200G19.1, NACC2, SCN1B, SCD5, MYADML2, DAAM2, KCNJ9, KIF5A, PACS2, ABCA2,
DNM1, EPB41L1, JPH3, CACNB1, DTX3, SBF1, SORT1, KIF3C, FAIM2, TMEM59L, ARHGAP33, TLE5, PCSK1N, C1QL1, MTURN, MYOZ1, STX1B, FHL1, KLHL38, RP11-108K3.5, LRP4, MYLK2, URM1, LLGL1, MRAS,
GPR162, CTIF, CASTOR3P, NCDN, SLC25A4, BMERB1, PNMA8B, EBF4, SCN4B, PYGM, TOM1L2, NDRG4, TMEM38A, FXYD1, C10orf71, FAM163B, RIMS4, CHST1, PSD2, SMTNL1, BTBD2, ENTREP1, NPTXR, SCRN1, CAMK2A,
SLN, HS6ST1, CASQ1, LY6H, REEP2, FITM1, ADCY1, ASB10, CLSTN3, CPLX1, GTF2IP4, PTOV1, ADD1, HPCAL4, PIANP, KCNT1, NCAM1, ATP2A1, TMEM151B, TMOD4, ADSS1, DCLK1, TXLNB, LGI3, MAPK8IP2,
B4GAT1, TNPO2, SNPH, NT5C1A, CDH20, COBL, RIMS3, AGAP1, LRRC14B, PMP2, SH3BGR, TCAP, CA3, ZIC1, DDN, YWHAG, UNC13A, RAPGEF4, DHRS7C, PLPP7, CPLX2, AMPD1, SNCB, EGLN1, CACNG1,
HHATL, PTGDS, APC2, PHF2, SMTNL2, SLC8A2, SCAMP5, ALKBH5, DOC2B, FAM219A, GGT7, ITM2C, CACNA1S, RALGDS, TNK2, PHF24, GRIN1, TAFA5, CORO2B, TMEM129, VAMP2, SIN3B, SYPL2, AGAP2, FAM168B
